Organism: Homo sapiens
Source: Harmonizome dataset CTD Gene-Chemical Interactions
Set type: chemical
Association: gene-chemical associations by manual literature curation
Measurement: association by literature curation

Genes (17):
FOS, PON1, MAPK1, APEX1, MPO, MAPK10, CAT, ACHE, EGFR, NFE2L2, MAPK9, HMOX1, HSPA1A, HPRT1, MAPK3, MAPK8, SOD1

Gene list: Hypochlorous Acid
A chlorine oxoacid with formula HOCl; a weak, unstable acid, it is the active form of chlorine in water. (Chemical Entities of Biological Interest Ontology, CHEBI_24757)
Link: http://ctdbase.org/detail.go?type=chem&acc=D006997
